tripeptide transmembrane transporter activity
Danio rerio, Gene Ontology annotations

Enables the transfer of a tripeptide, a compound containing three amino acids linked together by peptide bonds, from one side of a membrane to the other.

Identifier: GO:0042937
Parent terms: is a oligopeptide transmembrane transporter activity
Child terms with annotated genes: glutathione transmembrane transporter activity (1)
Aspect: molecular function
Evidence codes: ISS sequence or structural similarity

Genes annotated directly (1):
- slc15a2 (solute carrier family 15 member 2): enables, ISS

Further genes annotated to more specific terms (1):
- slc25a40 (solute carrier family 25 member 40)
